Organism: Canis lupus familiaris
Source: Gene Ontology annotations
Aspect: biological process
Evidence codes: IEA electronic annotation

Genes annotated directly (1):
- KAT7 (lysine acetyltransferase 7): involved in, IEA

Further genes annotated to more specific terms (1):
- CERS1 (ceramide synthase 1)

GO term: response to dithiothreitol
Any process that results in a change in state or activity of a cell or an organism (in terms of movement, secretion, enzyme production, gene expression, etc.) as a result of a dithiothreitol stimulus.
Identifier: GO:0072720
Synonyms: response to 1,4-dithiothreitol; response to DTT
Parent terms: is a response to oxygen-containing compound
Child terms with annotated genes: cellular response to dithiothreitol (1)
